# negative regulation of myeloid dendritic cell activation

Organism: Sus scrofa
Source: Gene Ontology annotations
Aspect: biological process
Evidence codes: IEA electronic annotation

Any process that stops, prevents, or reduces the frequency, rate or extent of myeloid dendritic cell activation.

Genes annotated directly (1):
- HAVCR2 (hepatitis A virus cellular receptor 2): involved in, IEA

Identifier: GO:0030886
Synonyms: down regulation of myeloid dendritic cell activation; down-regulation of myeloid dendritic cell activation; downregulation of myeloid dendritic cell activation
Parent terms: is a negative regulation of leukocyte activation; is a regulation of myeloid dendritic cell activation
Regulates: negatively regulates myeloid dendritic cell activation
